Organism: Homo sapiens
Source: Gene Ontology annotations
Aspect: biological process
Evidence codes: IBA biological aspect of ancestor; IDA direct assay; IEA electronic annotation; IGI genetic interaction; IMP mutant phenotype; ISS sequence or structural similarity

Genes annotated directly (23):
- CUL3 (cullin 3): involved in, IDA PMID:29358211
- DSP (desmoplakin): involved in, ISS; IEA
- EZR (ezrin): involved in, IGI with MSN, RDX PMID:23264465; IEA
- F2RL1 (F2R like trypsin receptor 1): involved in, IDA PMID:20826780
- HPSE (heparanase): involved in, IEA
- ICAM1 (intercellular adhesion molecule 1): involved in, IGI with MYADM PMID:23264465
- KCTD10 (potassium channel tetramerization domain containing 10): involved in, IDA PMID:29358211
- MARVELD2 (MARVEL domain containing 2): involved in, IMP PMID:23073616
- MSN (moesin): involved in, IGI with EZR, RDX PMID:23264465; IEA
- MYADM (myeloid associated differentiation marker): involved in, IMP PMID:23264465
- PDE2A (phosphodiesterase 2A): involved in, ISS
- PDE4D (phosphodiesterase 4D): involved in, ISS
- PECAM1 (platelet and endothelial cell adhesion molecule 1): involved in, IMP (occurs in endothelial cell of umbilical vein) PMID:7589563
- PPP1R16B (protein phosphatase 1 regulatory subunit 16B): involved in, IMP (occurs in pulmonary artery endothelial cell) PMID:18586956; IBA; IEA
- RAP1A (RAP1A, member of RAS oncogene family): involved in, IMP PMID:21840392; IEA
- RAP1B (RAP1B, member of RAS oncogene family): involved in, IMP PMID:21840392; IEA
- RAP1BL (RAP1B like (pseudogene)): involved in, IEA
- RAPGEF1 (Rap guanine nucleotide exchange factor 1): involved in, IMP PMID:21840392
- RAPGEF2 (Rap guanine nucleotide exchange factor 2): involved in, IMP PMID:21840392
- RAPGEF3 (Rap guanine nucleotide exchange factor 3): involved in, IMP PMID:21840392
- RDX (radixin): involved in, IGI with EZR, MSN PMID:23264465; IEA
- ROBO4 (roundabout guidance receptor 4): involved in, IMP PMID:30455415
- SOX18 (SRY-box transcription factor 18): involved in, IMP PMID:18065521

Further genes annotated to more specific terms (9):
- AFDN (afadin, adherens junction formation factor)
- CLDN1 (claudin 1)
- CLDN3 (claudin 3)
- F11R (F11 receptor)
- FOXP3 (forkhead box P3)
- RAP2C (RAP2C, member of RAS oncogene family)
- TJP1 (tight junction protein 1)
- TJP2 (tight junction protein 2)
- TJP3 (tight junction protein 3)

GO term: establishment of endothelial barrier
The establishment of a barrier between endothelial cell layers, such as those in the brain, lung or intestine, to exert specific and selective control over the passage of water and solutes, thus allowing formation and maintenance of compartments that differ in fluid and solute composition.
Identifier: GO:0061028
Parent terms: is a endothelial cell development
Child terms with annotated genes: establishment of endothelial blood-brain barrier (2); establishment of endothelial intestinal barrier (8)
